GeneRIF Biological Term Annotations
Organism: Homo sapiens
Source: Harmonizome
Statements describing functions of genes distilled from biomedical publications

am251: EGFR, ESRRA
biochemiacl: KLK2, KLK3
creb1mitfrab27a: KIF5B, MIR203A
xiapxaf1: XAF1, XIAP
arl701h: AR, HSP90AA1
vps26bretromer: VPS26A, VPS26B
anemiafagene: FANCC, XRCC6
adfakcdinduced: PTK2, SRC
mmp2conditioned: IL12A, IL12B, MMP2, TNFSF4
agrinstimulated: LRP4, MUSK
c118t: ABCB1, ERCC1, ERCC2
ifnar2f8s: IFNAR2, IL10RB
hightension: NOS3, OPTN, TBK1, TNF
ccng2cyclin: AHR, CCNG2, FOXA1
rosask1: MAP3K5, MAPK14, NCF1, TLR2
phosphoser81: CSNK2A1, PGR
trip230: HIF1A, RB1, TRIP11
heatstable: CCL2, CD14, CXCL8, GUCY2C, NHERF4
alphacrystallins: CRYAA, CRYAB
piddosome: CRADD, PIDD1
prp19cdc5l: CDC5L, PRPF19
ipcef1: ARF6, CNKSR3, CYTH2, IPCEF1
  interaction protein for cytohesin exchange factors 1.  (NCBI Entrez Gene Database, 26034)
mzb1: MIR185, MZB1
  marginal zone B and B1 cell-specific protein.  (NCBI Entrez Gene Database, 51237)
p21cyclin: CCND1, CCND2
mirna181b: MIR181B1, MIR181B2
rs3132468c: MICB, PLCE1
nktcl: ATR, JAK3
fcgammars: FCGR2A, FCGR2B, FCGR3A, ITGB2, TLR4
cd36tlr4tlr6: CD36, TLR4, TLR6
cholinoceptor: CHRM1, CHRM3, NOS2, PTGS2
